ABC transporters in lipid homeostasis
Homo sapiens, Harmonizome dataset Reactome Pathways 2024

Link: https://reactome.org/PathwayBrowser/#/R-HSA-1369062
Set type: pathway
Association: protein-pathway associations from curated pathways
Measurement: association by literature curation

Genes (18):
- APOA1 (apolipoprotein A1)
- ABCA9 (ATP binding cassette subfamily A member 9)
- PEX3 (peroxisomal biogenesis factor 3)
- ABCA7 (ATP binding cassette subfamily A member 7)
- ABCG1 (ATP binding cassette subfamily G member 1)
- ABCG8 (ATP binding cassette subfamily G member 8)
- PEX19 (peroxisomal biogenesis factor 19)
- ABCA10 (ATP binding cassette subfamily A member 10)
- ABCA3 (ATP binding cassette subfamily A member 3)
- ABCD3 (ATP binding cassette subfamily D member 3)
- ABCA6 (ATP binding cassette subfamily A member 6)
- ABCA2 (ATP binding cassette subfamily A member 2)
- ABCA5 (ATP binding cassette subfamily A member 5)
- ABCD2 (ATP binding cassette subfamily D member 2)
- ABCG4 (ATP binding cassette subfamily G member 4)
- ABCA12 (ATP binding cassette subfamily A member 12)
- ABCG5 (ATP binding cassette subfamily G member 5)
- ABCD1 (ATP binding cassette subfamily D member 1)
